ADNP2 (ADNP homeobox 2)
Homo sapiens, ChEA3 tissue library, liver

Content: genes co-expressed with the factor in samples of this tissue

Co-expressed genes (300):
DHX15, XPO4, RANBP2, DHX9, CNOT1, CLTC, NUP58, SCAF8, PDS5A, CKAP5, RLIM, KDM3B, TRIP12, XPO1, EIF3A, G3BP1, SMARCA5, NAA15, AGFG1, CAND1, EPRS1, NUP153, IARS1, ETF1, SF3B3,
HEATR1, CHD4, HAUS6, RBM12, NUP205, SMCHD1, PIKFYVE, MSH6, ANAPC1, LRPPRC, NSD2, ZNF8-ERVK3-1, BRCA2, TATDN2P2, MATR3, FUBP1, PLK4, MIB1, USP24, TANC1, DNM1L, DDB1, PRR14L, RCOR1, LARS1,
RFWD3, NUDT21, ZNF207, IPO5, DDX21, SUPT16H, SRPK1, TOP2B, WDHD1, RALGAPB, CEP192, SYNCRIP, ASCC3, DIAPH3, DCAF16, TOPBP1, HNRNPA1, AQR, RIF1, PHF6, GAPVD1, ASPM, ARHGAP11A, UBR1, AP4E1,
SMARCAD1, HIPK1, MGA, TICRR, CENPI, ABCE1, GTF3C3, CCNT1, CDCA2, KIF11, KNTC1, CPAP, EIF4B, RP11-598P20.3, CAPRIN1, TTF2, PPAT, POLQ, ZGRF1, FANCI, UBR5, STIL, ARFGEF2, XPOT, ATP11B,
PTBP3, TASOR2, INTS2, UBA2, USP32, TPR, HELLS, ARHGAP19, RBM15, CHD8, TASOR, SRSF1, TTK, NEMP1, EEF2, CENPF, BLM, CENPE, KIF18A, TARS1, SENP6, KDM1A, DDX6, NUP133, AP2B1,
POLR2B, MED13L, AREL1, TEX10, LRBA, TOP2A, GSTCD, LMNB1, KIF23, FBXO5, CIP2A, IPO7, EPG5, KNL1, ERCC6L, IREB2, FAR1, POMK, KIF5B, CSDE1, DDX3X, MTREX, RP4-814D15.1, HNRNPR, RP11-575G13.2,
DYRK1A, DCP2, INO80, NBAS, ECPAS, BCAT1, LIG3, MFHAS1, SRSF10, MTHFD2, CDC25A, RBL1, ATP7A, HLTF, CLCN3, SART3, SINHCAF, NRAS, CPSF6, ORC1, JARID2, PRKDC, GMPS, KPNB1, CBX5,
AHCTF1, RP11-30L15.4, PSME4, CHD1, NUP50, FXR1, FRYL, SMCR8, MKI67, FOCAD, TAF4B, TRA2B, HASPIN, TMPO, ANKRD27, ZNF518B, USP34, U2SURP, CEP97, NSD1, KIF20B, MTA2, BACH1, UTP20, NUP93,
RNF144A, BTRC, UBA6, RP11-564D11.3, DEPDC1, SERBP1, STXBP5, KIF14, DIP2B, RPSA, SMC2, MSH2, BRIP1, PCNX4, RELCH, RP11-381E24.1, CEP85, PPP1CC, POLR1A, DLGAP5, PICALM, RP11-474L11.5, YME1L1, PPIP5K2, TAS2R19,
RPL4, KPNA4, AMMECR1, CNOT6, BCLAF1, USP22, DBF4, PPP6R3, OGA, CPSF2, GSPT1, USP7, CHEK1, POLA1, UBXN7, NCAPG, RPL7AP10, NPM1, PLCG2, TMED8, NUP98, KIF24, DNA2, SLC25A14P1, SLC7A1,
OSBPL8, GTF3C4, LIN28B, SNX18P7, VPS13C, LIN54, KREMEN1, ZNF146, BUB1B, BUB1, USP9X, ATP6V0A2, SLK, KIF20A, XRN2, TAS2R64P, TET3, HNRNPK, PAQR3, E2F3, LDB1, MED23, SUV39H2, FANCB, REST,
CCNJ, CSE1L, DHX8, HMMR, MCM10, WAPL, TNPO1, HNRNPC, PLEKHA8, MMS22L, CDC27, PLLP, EXO1, CLASP2, ZNF551, GPATCH2L, NAA25, CAMSAP1, ERI1, IFT80, XRCC5, MCM4, TPX2, G3BP2, TAF1B
